# LSM10

Organism: Homo sapiens
Source: miEAA, miRTarBase mature

microRNAs (34):
- hsa-miR-1267
- hsa-miR-6817-3p
- hsa-miR-330-5p
- hsa-miR-6864-3p
- hsa-miR-3191-5p
- hsa-miR-6824-3p
- hsa-miR-4772-3p
- hsa-miR-16-5p
- hsa-miR-4524a-3p
- hsa-miR-326
- hsa-miR-6715b-3p
- hsa-miR-6839-5p
- hsa-miR-378j
- hsa-miR-744-3p
- hsa-miR-129-5p
- hsa-miR-6890-3p
- hsa-miR-1304-3p
- hsa-miR-124-3p
- hsa-miR-4782-5p
- hsa-miR-518c-5p
- hsa-miR-8055
- hsa-miR-6764-3p
- hsa-miR-367-5p
- hsa-miR-4639-3p
- hsa-miR-4502
- hsa-miR-4768-5p
- hsa-miR-4423-5p
- hsa-miR-6794-3p
- hsa-miR-3672
- hsa-miR-6501-5p
- hsa-miR-5706
- hsa-miR-660-3p
- hsa-miR-1306-5p
- hsa-miR-3664-5p
